microRNA set: Pulmonary Embolism
Species: Homo sapiens
Database: miEAA, MNDR precursor

microRNAs (140):
- hsa-let-7a-1
- hsa-let-7a-2
- hsa-let-7a-3
- hsa-let-7f-1
- hsa-let-7f-2
- hsa-mir-1-1
- hsa-mir-1-2
- hsa-mir-101-1
- hsa-mir-101-2
- hsa-mir-103a-1
- hsa-mir-103a-2
- hsa-mir-103b-1
- hsa-mir-103b-2
- hsa-mir-105-1
- hsa-mir-105-2
- hsa-mir-1184-1
- hsa-mir-1233-2
- hsa-mir-124-1
- hsa-mir-124-2
- hsa-mir-124-3
- hsa-mir-125b-1
- hsa-mir-125b-2
- hsa-mir-128-1
- hsa-mir-128-2
- hsa-mir-1285-1
- hsa-mir-1285-2
- hsa-mir-129-1
- hsa-mir-129-2
- hsa-mir-1302-1
- hsa-mir-1302-2
- hsa-mir-1302-3
- hsa-mir-1302-4
- hsa-mir-1302-5
- hsa-mir-1302-6
- hsa-mir-1302-7
- hsa-mir-1302-8
- hsa-mir-133a-1
- hsa-mir-133a-2
- hsa-mir-135a-1
- hsa-mir-135a-2
- hsa-mir-138-1
- hsa-mir-138-2
- hsa-mir-151a
- hsa-mir-153-1
- hsa-mir-153-2
- hsa-mir-16-1
- hsa-mir-16-2
- hsa-mir-181a-1
- hsa-mir-181a-2
- hsa-mir-181b-1
- hsa-mir-181b-2
- hsa-mir-194-1
- hsa-mir-194-2
- hsa-mir-196a-1
- hsa-mir-196a-2
- hsa-mir-1972-1
- hsa-mir-199a-1
- hsa-mir-199a-2
- hsa-mir-19b-1
- hsa-mir-19b-2
- hsa-mir-203a
- hsa-mir-218-1
- hsa-mir-218-2
- hsa-mir-24-1
- hsa-mir-24-2
- hsa-mir-26a-1
- hsa-mir-26a-2
- hsa-mir-29b-1
- hsa-mir-29b-2
- hsa-mir-30c-1
- hsa-mir-30c-2
- hsa-mir-3130-1
- hsa-mir-3130-2
- hsa-mir-3179-1
- hsa-mir-3179-2
- hsa-mir-3179-3
- hsa-mir-320b-1
- hsa-mir-320b-2
- hsa-mir-320c-1
- hsa-mir-320c-2
- hsa-mir-320d-1
- hsa-mir-320d-2
- hsa-mir-329-1
- hsa-mir-329-2
- hsa-mir-371a
- hsa-mir-376a-1
- hsa-mir-376a-2
- hsa-mir-378d-1
- hsa-mir-378d-2
- hsa-mir-450a-1
- hsa-mir-450a-2
- hsa-mir-451a
- hsa-mir-486-1
- hsa-mir-509-1
- hsa-mir-509-2
- hsa-mir-509-3
- hsa-mir-512-1
- hsa-mir-512-2
- hsa-mir-513a-1
- hsa-mir-513a-2
- hsa-mir-514a-1
- hsa-mir-514a-2
- hsa-mir-514a-3
- hsa-mir-515-1
- hsa-mir-515-2
- hsa-mir-516a-1
- hsa-mir-516a-2
- hsa-mir-516b-1
- hsa-mir-516b-2
- hsa-mir-518a-1
- hsa-mir-518a-2
- hsa-mir-519a-1
- hsa-mir-519a-2
- hsa-mir-521-1
- hsa-mir-521-2
- hsa-mir-526a-1
- hsa-mir-526a-2
- hsa-mir-548a-1
- hsa-mir-548a-2
- hsa-mir-548a-3
- hsa-mir-548d-1
- hsa-mir-548d-2
- hsa-mir-550a-1
- hsa-mir-550a-2
- hsa-mir-550a-3
- hsa-mir-550b-1
- hsa-mir-550b-2
- hsa-mir-663a
- hsa-mir-664a
- hsa-mir-7-1
- hsa-mir-7-2
- hsa-mir-7-3
- hsa-mir-9-1
- hsa-mir-9-2
- hsa-mir-9-3
- hsa-mir-92a-1
- hsa-mir-92a-2
- hsa-mir-941-1
- hsa-mir-941-3
- hsa-mir-941-4
